Organism: Homo sapiens
Source: Probes & Drugs

Targets (8):
- DDIT3 (DNA damage inducible transcript 3): biochemical pActivity 5.6
- FFP: biochemical pActivity 4.7
- KMT2A (lysine methyltransferase 2A): biochemical pActivity 5.45
- LMNA (lamin A/C): biochemical pActivity 4.45
- MEN1 (menin 1): biochemical pActivity 5.45
- NPSR1 (neuropeptide S receptor 1): biochemical pActivity 5.0
- RORC (RAR related orphan receptor C): biochemical pActivity 4.62
- XBP1 (X-box binding protein 1): biochemical pActivity 5.32

Compound: SULOCTIDIL
